Organism: Homo sapiens
Source: Enrichr library UK Biobank GWAS v1
Set type: genes mapped to variants associated with a trait
Resource: https://www.ukbiobank.ac.uk/tag/gwas/

Genes (47):
C10orf90, C1orf198, C8orf74, CARD11, CD70, CELF4, CEP112, CLINT1, CYYR1, DCDC2C, DMRTA1, EFNB1, EP300, EPHB1, FAR1, FGD4, GBE1, GKAP1, GPC5, HIF1AN, HUWE1, KCNJ2, LEPR, LINC01100, LMO4,
LOXHD1, MEI1, MLLT3, NELL2, NKX2-3, NRDC, OPA1, PIK3R6, PLSCR5, POM121L12, RAD17, RFPL2, RPE65, RPP21, SLITRK5, SPOCK3, TMEM163, TOM1L1, TSPAN12, USH2A, VGLL4, ZFAT

Set: Chest pain felt outside physical activity 6016
